microRNA set: cholesterol transport (GO:0030301)
Species: Homo sapiens
Database: miEAA, GO Annotations indirect mature

microRNAs (370):
hsa-let-7a-5p, hsa-miR-3617-5p, hsa-miR-4428, hsa-miR-30c-1-3p, hsa-miR-27a-3p, hsa-miR-502-5p, hsa-miR-615-3p, hsa-miR-30b-3p, hsa-miR-593-3p, hsa-miR-548h-3p, hsa-miR-4293, hsa-miR-6782-5p, hsa-miR-20a-5p, hsa-miR-2276-3p, hsa-miR-3122, hsa-miR-1283, hsa-miR-506-5p, hsa-miR-3158-5p, hsa-miR-4284, hsa-miR-4517, hsa-miR-338-5p, hsa-miR-6083, hsa-miR-6130, hsa-miR-203a-3p, hsa-miR-6797-5p,
hsa-miR-4751, hsa-miR-7977, hsa-miR-30b-5p, hsa-miR-6742-3p, hsa-miR-548g-5p, hsa-miR-5094, hsa-miR-511-3p, hsa-miR-548bb-3p, hsa-miR-584-3p, hsa-miR-412-3p, hsa-miR-539-5p, hsa-miR-3155a, hsa-miR-548az-3p, hsa-miR-527, hsa-miR-3942-3p, hsa-miR-26b-3p, hsa-let-7b-5p, hsa-miR-3913-5p, hsa-miR-520h, hsa-miR-548e-3p, hsa-miR-3121-3p, hsa-miR-885-5p, hsa-miR-135a-5p, hsa-miR-1304-3p, hsa-miR-1911-5p,
hsa-miR-6133, hsa-miR-7151-5p, hsa-miR-6511b-5p, hsa-let-7f-2-3p, hsa-miR-449b-3p, hsa-miR-670-3p, hsa-miR-197-5p, hsa-miR-3681-3p, hsa-miR-6883-5p, hsa-miR-3187-3p, hsa-miR-5571-5p, hsa-miR-19a-3p, hsa-miR-500b-3p, hsa-miR-181b-5p, hsa-miR-216a-3p, hsa-miR-5196-5p, hsa-miR-518a-5p, hsa-miR-3680-3p, hsa-miR-6741-3p, hsa-miR-19b-3p, hsa-miR-107, hsa-miR-6771-5p, hsa-miR-194-5p, hsa-miR-34c-5p, hsa-miR-519d-3p,
hsa-miR-3140-3p, hsa-miR-4645-5p, hsa-miR-30c-2-3p, hsa-miR-455-5p, hsa-miR-410-3p, hsa-miR-1261, hsa-miR-4717-5p, hsa-miR-3714, hsa-miR-8053, hsa-miR-335-5p, hsa-miR-7106-5p, hsa-miR-6753-5p, hsa-miR-301b-3p, hsa-miR-6785-5p, hsa-miR-557, hsa-miR-148a-3p, hsa-miR-5004-3p, hsa-miR-223-5p, hsa-miR-4262, hsa-miR-6741-5p, hsa-miR-30d-5p, hsa-miR-548ah-5p, hsa-miR-802, hsa-miR-605-5p, hsa-miR-6895-3p,
hsa-miR-519b-3p, hsa-miR-6810-3p, hsa-miR-4476, hsa-miR-4726-5p, hsa-miR-448, hsa-miR-548p, hsa-miR-106b-5p, hsa-miR-4708-3p, hsa-miR-3663-3p, hsa-miR-1304-5p, hsa-miR-4692, hsa-miR-3689c, hsa-miR-548d-3p, hsa-miR-1827, hsa-miR-5582-3p, hsa-miR-519a-3p, hsa-miR-3155b, hsa-miR-548x-5p, hsa-miR-3135b, hsa-miR-5685, hsa-miR-624-5p, hsa-miR-4722-5p, hsa-miR-301a-3p, hsa-miR-6129, hsa-miR-8064,
hsa-miR-92a-3p, hsa-miR-766-5p, hsa-miR-660-3p, hsa-miR-1185-1-3p, hsa-miR-1289, hsa-miR-300, hsa-miR-6893-5p, hsa-miR-7-1-3p, hsa-miR-4659b-3p, hsa-miR-3609, hsa-miR-3194-5p, hsa-miR-6836-3p, hsa-miR-6797-3p, hsa-miR-6756-3p, hsa-miR-93-5p, hsa-miR-6876-5p, hsa-miR-4468, hsa-miR-1276, hsa-miR-450b-5p, hsa-miR-8485, hsa-miR-1229-5p, hsa-miR-548a-3p, hsa-miR-299-5p, hsa-miR-8087, hsa-miR-6832-3p,
hsa-miR-4510, hsa-miR-4728-5p, hsa-miR-6799-5p, hsa-miR-4659a-3p, hsa-let-7a-3p, hsa-miR-6826-3p, hsa-miR-495-3p, hsa-miR-1273h-5p, hsa-miR-128-3p, hsa-miR-6776-5p, hsa-miR-6845-3p, hsa-miR-205-3p, hsa-miR-548ac, hsa-miR-6511a-5p, hsa-miR-6516-3p, hsa-miR-1277-5p, hsa-miR-4756-5p, hsa-miR-1249-5p, hsa-miR-4691-5p, hsa-miR-4514, hsa-miR-7851-3p, hsa-miR-149-5p, hsa-miR-765, hsa-miR-133a-3p, hsa-miR-454-3p,
hsa-let-7b-3p, hsa-miR-181d-5p, hsa-miR-4539, hsa-miR-6837-3p, hsa-miR-149-3p, hsa-miR-6845-5p, hsa-miR-3201, hsa-miR-3672, hsa-miR-556-5p, hsa-miR-3120-3p, hsa-miR-2053, hsa-miR-152-3p, hsa-miR-4796-3p, hsa-miR-132-3p, hsa-miR-5688, hsa-miR-6811-5p, hsa-miR-6864-3p, hsa-miR-4277, hsa-miR-6867-5p, hsa-miR-6749-3p, hsa-miR-627-3p, hsa-miR-4251, hsa-miR-4691-3p, hsa-miR-3913-3p, hsa-miR-450a-1-3p,
hsa-miR-410-5p, hsa-miR-1247-3p, hsa-miR-4529-5p, hsa-miR-744-5p, hsa-miR-4442, hsa-miR-605-3p, hsa-miR-106a-5p, hsa-miR-3605-5p, hsa-miR-431-5p, hsa-miR-4668-3p, hsa-miR-4747-5p, hsa-miR-1249-3p, hsa-miR-3689b-3p, hsa-miR-3127-3p, hsa-miR-30e-5p, hsa-miR-4309, hsa-miR-4673, hsa-miR-6875-3p, hsa-miR-1238-3p, hsa-miR-1284, hsa-miR-548ar-3p, hsa-miR-6746-5p, hsa-miR-1321, hsa-miR-6849-3p, hsa-miR-548aw,
hsa-miR-873-5p, hsa-miR-887-5p, hsa-miR-212-3p, hsa-miR-4786-5p, hsa-miR-148b-3p, hsa-miR-4666a-3p, hsa-miR-6716-5p, hsa-miR-6894-5p, hsa-let-7c-3p, hsa-miR-4795-5p, hsa-miR-3132, hsa-miR-520g-3p, hsa-miR-4791, hsa-miR-1185-2-3p, hsa-miR-499b-5p, hsa-miR-4709-5p, hsa-miR-181a-5p, hsa-miR-135b-5p, hsa-miR-6890-3p, hsa-miR-4295, hsa-miR-558, hsa-miR-4424, hsa-miR-130a-3p, hsa-miR-6792-3p, hsa-miR-130b-3p,
hsa-miR-3133, hsa-miR-1468-3p, hsa-miR-208a-5p, hsa-miR-7-2-3p, hsa-miR-155-5p, hsa-miR-181d-3p, hsa-miR-1910-3p, hsa-miR-3116, hsa-miR-6788-5p, hsa-miR-6076, hsa-miR-548f-3p, hsa-miR-5011-5p, hsa-miR-5589-3p, hsa-miR-30a-5p, hsa-miR-6801-3p, hsa-miR-6808-5p, hsa-miR-199a-5p, hsa-miR-5193, hsa-miR-381-3p, hsa-miR-9-5p, hsa-miR-548b-3p, hsa-miR-524-5p, hsa-miR-6784-3p, hsa-miR-548c-3p, hsa-miR-6818-3p,
hsa-miR-4301, hsa-miR-494-5p, hsa-miR-33a-5p, hsa-miR-6165, hsa-miR-6862-3p, hsa-miR-3202, hsa-miR-1307-3p, hsa-miR-1305, hsa-miR-203b-3p, hsa-miR-484, hsa-miR-92b-3p, hsa-miR-1228-3p, hsa-miR-3198, hsa-miR-6765-5p, hsa-miR-769-5p, hsa-miR-7154-3p, hsa-miR-4495, hsa-miR-27b-3p, hsa-miR-377-5p, hsa-miR-6765-3p, hsa-miR-5699-5p, hsa-miR-548f-5p, hsa-miR-4690-3p, hsa-miR-6754-3p, hsa-miR-548g-3p,
hsa-miR-383-3p, hsa-miR-2392, hsa-miR-4739, hsa-miR-124-3p, hsa-miR-6779-5p, hsa-miR-548z, hsa-miR-208b-5p, hsa-miR-30c-5p, hsa-miR-4740-3p, hsa-miR-519c-3p, hsa-miR-630, hsa-miR-6127, hsa-miR-4286, hsa-miR-6780a-5p, hsa-miR-940, hsa-miR-17-5p, hsa-miR-6872-3p, hsa-miR-4463, hsa-miR-520d-5p, hsa-miR-192-5p, hsa-miR-190a-3p, hsa-miR-20b-5p, hsa-miR-526b-3p, hsa-miR-6762-5p, hsa-miR-7151-3p,
hsa-miR-3179, hsa-miR-3613-3p, hsa-miR-4771, hsa-miR-140-5p, hsa-miR-6513-5p, hsa-miR-181c-5p, hsa-miR-641, hsa-miR-548aj-5p, hsa-miR-4803, hsa-miR-3190-5p, hsa-miR-4640-5p, hsa-miR-924, hsa-miR-7108-3p, hsa-miR-4681, hsa-miR-103a-3p, hsa-miR-7704, hsa-miR-2277-3p, hsa-miR-377-3p, hsa-miR-6086, hsa-miR-6807-5p, hsa-miR-6722-5p, hsa-miR-3152-5p, hsa-miR-7-5p, hsa-miR-1539, hsa-miR-26b-5p,
hsa-let-7f-1-3p, hsa-miR-661, hsa-miR-3666, hsa-miR-4294, hsa-miR-3689a-3p, hsa-miR-98-3p, hsa-miR-323b-5p, hsa-miR-3973, hsa-miR-1911-3p, hsa-miR-4323, hsa-miR-1972, hsa-miR-34b-5p, hsa-miR-4438, hsa-miR-187-5p, hsa-miR-5693, hsa-miR-507, hsa-miR-24-3p, hsa-miR-4638-5p, hsa-miR-659-3p, hsa-miR-6869-5p
